Halictus sexcinctus: curated Gene Ontology annotations
Source: UniProt-GOA
Evidence codes: EXP inferred from experiment

extracellular region (cellular component, GO:0005576)
- P0DQX5 (Halictine-2): located in, EXP PMID:20198492
- P0DQX4 (Halictine-1): located in, EXP PMID:20198492
